IL6 (interleukin 6)
Homo sapiens, LncTarD

Positively regulated targets (1):
- AU021063: Breast cancer, transcriptional regulation, cell invasion(+);cell metastasis(+); PMID 34389433
